Organism: Candida dubliniensis CD36
Source: Gene Ontology annotations
Aspect: molecular function
Evidence codes: IEA electronic annotation

Genes annotated directly (2):
- HST1 (histone deacetylase): enables, IEA
- RPD31 (histone deacetylase): enables, IEA

GO term: histone H3K9 deacetylase activity, hydrolytic mechanism
Catalysis of the reaction: histone H3 N6-acetyl-L-lysine (position 9) + H2O = histone H3 L-lysine (position 9) + acetate. This reaction represents the removal of an acetyl group from lysine at position 9 of the histone H3 protein.
Identifier: GO:0032129
Synonyms: histone deacetylase activity (H3-K9 specific); histone H3-K9 deacetylase activity
Parent terms: is a histone H3K deacetylase activity; is a histone deacetylase activity, hydrolytic mechanism
